Organism: Homo sapiens
Source: miEAA, NPInter mature

microRNAs (20):
- hsa-miR-1293
- hsa-miR-135a-5p
- hsa-miR-135b-3p
- hsa-miR-137-3p
- hsa-miR-153-3p
- hsa-miR-19a-3p
- hsa-miR-25-3p
- hsa-miR-3065-3p
- hsa-miR-3163
- hsa-miR-3179
- hsa-miR-32-3p
- hsa-miR-3202
- hsa-miR-361-3p
- hsa-miR-363-3p
- hsa-miR-367-3p
- hsa-miR-448
- hsa-miR-608
- hsa-miR-92a-1-5p
- hsa-miR-92a-2-5p
- hsa-miR-92b-3p

microRNA set: SPTBN4
